GO term: cell adhesion molecule binding
Species: Drosophila melanogaster
Database: Gene Ontology annotations
Description: Binding to a cell adhesion molecule.
Identifier: GO:0050839
Synonyms: CAM binding
Parent terms: is a protein binding
Child terms with annotated genes: integrin binding (13); cadherin binding (13); cell adhesion mediator activity (29)
Aspect: molecular function
Evidence codes: IBA biological aspect of ancestor; IDA direct assay; IEA electronic annotation; IMP mutant phenotype; IPI physical interaction; ISS sequence or structural similarity; TAS traceable author statement

Genes annotated directly (17):
- cindr (CIN85 and CD2AP related): enables, IPI with rst, hbs (has input rst; has input hbs) PMID:23027549
- dock (dreadlocks): enables, IPI with rst PMID:22992459; IPI with sns PMID:22992459; IPI with kirre PMID:22992459; IPI with hbs PMID:22992459
- ed (echinoid): enables, IPI with Nrg PMID:12668620; IBA
- Fas1 (Fasciclin 1): enables, IDA PMID:2335571; IBA
- Fit1 (Fermitin 1): enables, ISS
- ft (fat): enables, IEA
- Gfrl (Glial cell line-derived neurotrophic family receptor-like): enables, IPI with Fas2 PMID:23284846
- kirre (kin of irre): enables, IPI with pyd PMID:18971929; IBA
- kug (kugelei): enables, IPI with Abi PMID:26903538; IEA
- mew (multiple edematous wings): enables, IMP PMID:7750648
- mfas (midline fasciclin): enables, ISS
- Nrg (Neuroglian): enables, IPI with ed PMID:12668620
- otk (off-track): enables, IDA PMID:1371458
- pyd (polychaetoid): enables, IPI with kirre PMID:18971929; IBA
- rols (rolling pebbles): enables, IPI with kirre PMID:16699917
- stan (starry night): enables, TAS PMID:10908592; IEA
- X11L (X11L): enables, IPI with rst PMID:16380111

Genes annotated directly: enables, IBA (14):
- Moe (Moesin)
- Cad96Cb (Cadherin 96Cb)
- Cad87A (Cadherin 87A)
- CG45263 (uncharacterized protein)
- Cad88C (Cadherin 88C)
- hbs (hibris)
- plum (plum)
- CG5758 (uncharacterized protein)
- sns (sticks and stones)
- rst (roughest)
- CG15080 (uncharacterized protein)
- tei (teiresias)
- CG43333 (uncharacterized protein)
- fred (friend of echinoid)

Further genes annotated to more specific terms (50):
- arm (armadillo)
- siz (schizo)
- Cont (Contactin)
- NijC (Ninjurin C)
- Fit2 (Fermitin 2)
- beat-IV (beaten path IV)
- Fas3 (Fasciclin 3)
- Nrt (Neurotactin)
- Mer (Merlin)
- NijA (Ninjurin A)
- Bsg (Basigin)
- Abi (Abelson interacting protein)
- Ccn (Ccn)
- Dg (Dystroglycan)
- Dlish (Dachs ligand with SH3s)
- ImpL2 (Ecdysone-inducible gene L2)
- Dscam3 (Down syndrome cell adhesion molecule 3)
- Dscam2 (Down syndrome cell adhesion molecule 2)
- bdl (borderless)
- rhea (rhea)
- Ret (Ret oncogene)
- alpha-Cat (alpha Catenin)
- Tig (Tiggrin)
- beat-IIa (beaten path IIa)
- Itgbn (Integrin betanu subunit)
- Nrx-1 (Neurexin 1)
- Nlg2 (Neuroligin 2)
- NijB (Ninjurin B)
- mys (myospheroid)
- Dscam4 (Down syndrome cell adhesion molecule 4)
- Cals (Calsyntenin)
- otk2 (off-track2)
- CadN2 (Cadherin-N2)
- Fas2 (Fasciclin 2)
- beat-IIb (beaten path IIb)
- CG17211 (uncharacterized protein)
- side-VII (sidestep VII)
- Nlg1 (Neuroligin 1)
- plx (pollux)
- CG2082 (uncharacterized protein)
- tutl (turtle)
- sas (stranded at second)
- side-IV (sidestep IV)
- ck (crinkled)
- Hakai (hakai)
- p120ctn (p120 catenin)
- sdk (sidekick)
- ds (dachsous)
- CadN (Cadherin-N)
- CG11807 (uncharacterized protein)
